Gene list: PMC7809420 F5
Species: Homo sapiens
Database: Enrichr library PFOCR Pathways 2023
Study: PMC7809420
Set type: genes read from a pathway figure of a published paper
Resource: https://pfocr.wikipathways.org/

Genes (62):
- ADAM10 (ADAM metallopeptidase domain 10)
- ADAMTS1 (ADAM metallopeptidase with thrombospondin type 1 motif 1)
- AR (androgen receptor)
- ASPG (asparaginase)
- BAX (BCL2 associated X, apoptosis regulator)
- BID (BH3 interacting domain death agonist)
- CAT (catalase)
- CDA (cytidine deaminase)
- CDIPT (CDP-diacylglycerol--inositol 3-phosphatidyltransferase)
- CERK (ceramide kinase)
- CHD1 (chromodomain helicase DNA binding protein 1)
- CMIP (c-Maf inducing protein)
- CYBA (cytochrome b-245 alpha chain)
- DUSP1 (dual specificity phosphatase 1)
- EDEM2 (ER degradation enhancing alpha-mannosidase like protein 2)
- EFNB2 (ephrin B2)
- EHHADH (enoyl-CoA hydratase and 3-hydroxyacyl CoA dehydrogenase)
- EMILIN1 (elastin microfibril interfacer 1)
- FGFR2 (fibroblast growth factor receptor 2)
- FNDC10 (fibronectin type III domain containing 10)
- GET1 (guided entry of tail-anchored proteins factor 1)
- GLA (galactosidase alpha)
- GPC1 (glypican 1)
- GSTA1 (glutathione S-transferase alpha 1)
- HAMP (hepcidin antimicrobial peptide)
- HAND2 (heart and neural crest derivatives expressed 2)
- HPSE (heparanase)
- JUN (Jun proto-oncogene, AP-1 transcription factor subunit)
- LBP (lipopolysaccharide binding protein)
- LNX2 (ligand of numb-protein X 2)
- LRAT (lecithin retinol acyltransferase)
- LRCH1 (leucine rich repeats and calponin homology domain containing 1)
- LUM (lumican)
- MAL (mal, T cell differentiation protein (MAL blood group))
- MGAM (maltase-glucoamylase)
- MMP14 (matrix metallopeptidase 14)
- MMP27 (matrix metallopeptidase 27)
- MYH14 (myosin heavy chain 14)
- MYL12A (myosin light chain 12A)
- MYL12B (myosin light chain 12B)
- NGF (nerve growth factor)
- PAM (peptidylglycine alpha-amidating monooxygenase)
- PARG (poly(ADP-ribose) glycohydrolase)
- PDCL (phosducin like)
- PPARG (peroxisome proliferator activated receptor gamma)
- PROCR (protein C receptor)
- PTPRS (protein tyrosine phosphatase receptor type S)
- RELL2 (RELT like 2)
- RERG (RAS like estrogen regulated growth inhibitor)
- RGS2 (regulator of G protein signaling 2)
- RHOB (ras homolog family member B)
- SET (SET nuclear proto-oncogene)
- SMYD4 (SET and MYND domain containing 4)
- SOWAHB (sosondowah ankyrin repeat domain family member B)
- TENM3 (teneurin transmembrane protein 3)
- TGM2 (transglutaminase 2)
- THBD (thrombomodulin)
- TINAG (tubulointerstitial nephritis antigen)
- TUBB (tubulin beta class I)
- UGT1A (UDP glucuronosyltransferase family 1 member A complex locus)
- VASP (vasodilator stimulated phosphoprotein)
- VIM (vimentin)
